Organism: Rattus norvegicus
Source: Rat Genome Database Pathway Ontology annotations
Evidence codes: IEA electronic annotation

Genes annotated directly: IEA from KEGG (70):
Actb, Actg1, Actn1, Actn2, Actn3, Actn4, Atp2a2, Cacna1c, Cacna1d, Cacna1f, Cacna1s, Cacna2d1, Cacna2d2, Cacna2d3, Cacna2d4, Cacnb1, Cacnb2, Cacnb3, Cacnb4, Cacng1, Cacng2, Cacng3, Cacng4, Cacng5, Cacng6,
Cacng7, Cacng8, Cdh2, Ctnna1, Ctnna2, Ctnna3, Ctnnb1, Dag1, Des, Dsc2, Dsg2, Dsp, Emd, Gja1, Itga1, Itga10, Itga11, Itga2, Itga2b, Itga4, Itga5, Itga6, Itga7, Itga9, Itgb1,
Itgb3, Itgb4, Itgb5, Itgb6, Itgb7, Itgb8, Jup, Lama2, Lef1, Lmna, Pkp2, Ryr2, Sgca, Sgcb, Sgcd, Sgcg, Slc8a1, Tcf3, Tcf7, Tcf7l2

Pathway: arrhythmogenic right ventricular cardiomyopathy pathway
Arrhythmogenic right ventricular cardiomyopathy (ARVC) represents an inherited heart muscle condition leading to arrhythmia and heart failure that could results in death. Mutations in several genes and disruption of associated pathways have been implicated in the condition.
Identifier: PW:0001035
Synonyms: ARVC pathway
Parent terms: is a cardiomyopathy pathway
